Relations of Homo sapiens NPAS4 in MSigDB transcription factor motif sets, through Pathway Commons

NPAS4 has its expression controlled by ATF6; CREB1; EGR1; EGR2; EGR3; EGR4; MAZ; REST; SP1; SRF; STAT3; TCF3; TFCP2; YY1.